mmu-miR-6346
Mus musculus, DIANA-TarBase v9

Targets supported by HITS-CLIP (19):
- Card11 (caspase recruitment domain family, member 11)
- Cat (catalase)
- H2ax (H2A.X variant histone)
- Klf6 (Kruppel-like transcription factor 6)
- Ncbp1 (nuclear cap binding protein subunit 1)
- Ncoa2 (nuclear receptor coactivator 2)
- Osbp (oxysterol binding protein)
- Pigq (phosphatidylinositol glycan anchor biosynthesis, class Q)
- Pip4p2 (phosphatidylinositol-4,5-bisphosphate 4-phosphatase 2)
- Pja2 (praja ring finger ubiquitin ligase 2)
- Polr2a (polymerase (RNA) II (DNA directed) polypeptide A)
- Ppwd1 (peptidylprolyl isomerase domain and WD repeat containing 1)
- Rab8b (RAB8B, member RAS oncogene family)
- Rpl37 (ribosomal protein L37)
- Sbno1 (strawberry notch 1)
- Scp2 (sterol carrier protein 2, liver)
- Slc52a2 (solute carrier protein 52, member 2)
- Susd6 (sushi domain containing 6)
- Zfr (zinc finger RNA binding protein)
